Set: Vascular smooth muscle contraction
Species: Danio rerio
Database: FishEnrichr library KEGG 2019
Set type: genes taking part in a curated pathway

Genes (157):
acta2, adcy1a, adcy1b, adcy2a, adcy2b, adcy3a, adcy5, adcy6a, adcy6b, adcy7, adcy8, adcy9, adma, adora2aa, adora2ab, adora2b, adra1aa, adra1ab, adra1ba, adra1bb, adra1d, agt, agtr1a, agtr1b, araf,
arhgef1, arhgef11, arhgef12a, arhgef12b, avp, avpr1aa, avpr1ab, braf, cacna1c, cacna1da, cacna1fb, cacna1sa, cacna1sb, calca, calcrl2, calcrla, calcrlb, cald1a, cald1b, calm1a, calm1b, calm2a, calm2b, calm3a, calm3b,
calml4a, edn1, edn2, edn3, edn3b, ednraa, gna11a, gna11b, gna12a, gna13a, gna14, gna15.1, gna15.4, gnaq, gnas, gucy1a1, gucy1a2, gucy1b1, gucy1b2, irag1, itpr1a, itpr1b, itpr2, itpr3, kcnma1a,
kcnma1b, kcnmb3, map2k1, map2k2a, map2k2b, mapk1, mapk3, myl12.1, myl6, myl9a, myl9b, mylk2, mylk3, mylk4a, mylk4b, mylk5, mylka, mylkb, nppa, nppal, nppc, npr1a, npr1b, npr2, pla2g10,
pla2g12a, pla2g12b, pla2g1b, pla2g3, pla2g4aa, pla2g4ab, pla2g4f.1, pla2g4f.2, pla2g6, plcb2, plcb3, plcb4, ppp1caa, ppp1cab, ppp1cb, ppp1cbl, ppp1cc, ppp1r12a, ppp1r12c, ppp1r14aa, ppp1r14ab, prkacaa, prkacab, prkacba, prkacbb,
prkcaa, prkcab, prkcba, prkcbb, prkcda, prkcdb, prkcea, prkceb, prkcg, prkcha, prkcq, prkg1a, proca1, ptgir, raf1a, raf1b, ramp1, ramp2, rhoaa, rhoab, rhoac, rhocb, rock1, rock2a, rock2b,
s100p, si:ch211-132f19.7, si:ch73-55i23.1, si:dkey-206f10.1, zgc:153713, zgc:153867, zmp:0000001167
